Notch receptor processing
Gallus gallus, Gene Ontology annotations

The series of successive proteolytic cleavages of the Notch protein, which result in an active form of the receptor.

Identifier: GO:0007220
Synonyms: N receptor processing
Parent terms: is a protein metabolic process
Child terms with annotated genes: Notch receptor processing, ligand-dependent (1); Notch receptor processing, ligand-independent (1)
Aspect: biological process
Evidence codes: IBA biological aspect of ancestor; IEA electronic annotation

Genes annotated directly (5):
- NCSTN (nicastrin): involved in, IBA; IEA
- ADAM17 (ADAM metallopeptidase domain 17): involved in, IEA
- LOC121107589 (uncharacterized LOC121107589): involved in, IBA
- APH1B (aph-1 homolog B, gamma-secretase subunit): involved in, IBA
- PSEN1 (presenilin 1): involved in, IEA

Further genes annotated to more specific terms (2):
- PSEN2 (presenilin 2)
- TM2D3 (TM2 domain containing 3)
